generalized epilepsy with febrile seizures plus 2
Xenopus tropicalis, Alliance of Genome Resources disease annotations

A generalized epilepsy with febrile seizures plus that has material basis in heterozygous mutation in SCN1A on chromosome 2q24.3.

Identifier: DOID:0111294
Synonyms: GEFS+2; GEFS+, type 2; GEFSP2; generalised epilepsy with febrile seizures plus 2; generalised epilepsy with febrile seizures plus type 2; generalized epilepsy with febrile seizures plus, type 2
Parent terms: is a generalized epilepsy with febrile seizures plus
Evidence codes: IEA electronic annotation

Associated genes (6):
- scn1a (sodium channel, voltage gated, type I alpha subunit): implicated via orthology, IEA based on SCN1A (Hsa), para (Dme)
- scn2a (sodium channel, voltage gated, type II alpha subunit): implicated via orthology, IEA based on para (Dme)
- scn3a (sodium channel, voltage gated, type III alpha subunit): implicated via orthology, IEA based on para (Dme)
- scn4a (sodium channel, voltage gated, type IV alpha subunit): implicated via orthology, IEA based on para (Dme)
- scn5a (sodium channel, voltage gated, type V alpha subunit): implicated via orthology, IEA based on para (Dme)
- scn8a (sodium channel, voltage gated, type VIII alpha subunit): implicated via orthology, IEA based on para (Dme)
